Gene set: agr2
Organism: Homo sapiens
Source: Harmonizome dataset GeneRIF Biological Term Annotations
Set type: biological term
Association: gene-biological term associations from literature-supported statements describing functions of genes
Measurement: association by literature curation
anterior gradient 2.  (NCBI Entrez Gene Database, 10551)

Genes (14):
- AGR2 (anterior gradient 2, protein disulphide isomerase family member)
- AREG (amphiregulin)
- BSG (basigin (Ok blood group))
- CTSB (cathepsin B)
- CTSD (cathepsin D)
- HSPA5 (heat shock protein family A (Hsp70) member 5)
- MME (membrane metalloendopeptidase)
- PDIA3 (protein disulfide isomerase family A member 3)
- RUVBL2 (RuvB like AAA ATPase 2)
- S100A4 (S100 calcium binding protein A4)
- S100P (S100 calcium binding protein P)
- SMAD4 (SMAD family member 4)
- TP53 (tumor protein p53)
- YAP1 (Yes1 associated transcriptional regulator)
